# GO0005575 cellular component

Organism: Homo sapiens
Source: miEAA, miRWalk GO mature

microRNAs (170):
hsa-let-7a-5p, hsa-let-7b, hsa-let-7b-5p, hsa-let-7c-5p, hsa-let-7d-5p, hsa-let-7e-5p, hsa-let-7f-2-3p, hsa-let-7f-5p, hsa-miR-1-3p, hsa-miR-100-5p, hsa-miR-101-3p, hsa-miR-103a-3p, hsa-miR-106a-5p, hsa-miR-106b-3p, hsa-miR-106b-5p, hsa-miR-10a-5p, hsa-miR-10b-3p, hsa-miR-10b-5p, hsa-miR-1180-3p, hsa-miR-122-5p, hsa-miR-1226-3p, hsa-miR-1229-3p, hsa-miR-1236-3p, hsa-miR-124-3p, hsa-miR-125a-3p,
hsa-miR-125a-5p, hsa-miR-125b-2-3p, hsa-miR-125b-5p, hsa-miR-1260b, hsa-miR-128-3p, hsa-miR-1296-5p, hsa-miR-1301-3p, hsa-miR-1307-3p, hsa-miR-130b-3p, hsa-miR-130b-5p, hsa-miR-132-3p, hsa-miR-133a-3p, hsa-miR-138-5p, hsa-miR-140-3p, hsa-miR-141-3p, hsa-miR-142-3p, hsa-miR-145-5p, hsa-miR-146a-5p, hsa-miR-148a-3p, hsa-miR-148b-3p, hsa-miR-149-5p, hsa-miR-151a-3p, hsa-miR-151a-5p, hsa-miR-155-5p, hsa-miR-15a-5p,
hsa-miR-15b-5p, hsa-miR-16-5p, hsa-miR-17-3p, hsa-miR-17-5p, hsa-miR-181a-5p, hsa-miR-181b-5p, hsa-miR-183-5p, hsa-miR-185-3p, hsa-miR-186-3p, hsa-miR-186-5p, hsa-miR-188-5p, hsa-miR-18a-3p, hsa-miR-18a-5p, hsa-miR-192-5p, hsa-miR-193b-3p, hsa-miR-196a-5p, hsa-miR-197-3p, hsa-miR-19b-3p, hsa-miR-200a-3p, hsa-miR-200b-3p, hsa-miR-200c-3p, hsa-miR-20a-3p, hsa-miR-20a-5p, hsa-miR-20b-5p, hsa-miR-21-5p,
hsa-miR-215-5p, hsa-miR-218-5p, hsa-miR-22-3p, hsa-miR-221-3p, hsa-miR-222-3p, hsa-miR-224-5p, hsa-miR-23a-3p, hsa-miR-23b-3p, hsa-miR-24-3p, hsa-miR-25-3p, hsa-miR-26a-5p, hsa-miR-26b-5p, hsa-miR-27a-3p, hsa-miR-28-5p, hsa-miR-296-3p, hsa-miR-29a-3p, hsa-miR-29b-3p, hsa-miR-29c-3p, hsa-miR-301a-3p, hsa-miR-30a-5p, hsa-miR-30b-5p, hsa-miR-30c-5p, hsa-miR-30e-5p, hsa-miR-31-3p, hsa-miR-32-5p,
hsa-miR-320a-3p, hsa-miR-320b, hsa-miR-320c, hsa-miR-324-3p, hsa-miR-324-5p, hsa-miR-328-3p, hsa-miR-331-3p, hsa-miR-335-5p, hsa-miR-339-5p, hsa-miR-340-5p, hsa-miR-342-3p, hsa-miR-345-5p, hsa-miR-346, hsa-miR-34a-5p, hsa-miR-34b-3p, hsa-miR-361-3p, hsa-miR-361-5p, hsa-miR-3615, hsa-miR-3679-3p, hsa-miR-373-3p, hsa-miR-374a-5p, hsa-miR-374b-5p, hsa-miR-375-3p, hsa-miR-378a-3p, hsa-miR-379-5p,
hsa-miR-421, hsa-miR-423-3p, hsa-miR-423-5p, hsa-miR-424-5p, hsa-miR-425-3p, hsa-miR-425-5p, hsa-miR-429, hsa-miR-4326, hsa-miR-454-3p, hsa-miR-455-3p, hsa-miR-484, hsa-miR-500a-3p, hsa-miR-502-3p, hsa-miR-503-5p, hsa-miR-504-5p, hsa-miR-505-3p, hsa-miR-505-5p, hsa-miR-532-3p, hsa-miR-574-3p, hsa-miR-590-3p, hsa-miR-605-5p, hsa-miR-615-3p, hsa-miR-625-5p, hsa-miR-642a-5p, hsa-miR-652-3p,
hsa-miR-671-5p, hsa-miR-7-5p, hsa-miR-744-5p, hsa-miR-760, hsa-miR-766-3p, hsa-miR-769-3p, hsa-miR-769-5p, hsa-miR-877-3p, hsa-miR-877-5p, hsa-miR-9-5p, hsa-miR-92a-3p, hsa-miR-92b-3p, hsa-miR-92b-5p, hsa-miR-93-3p, hsa-miR-93-5p, hsa-miR-935, hsa-miR-939-5p, hsa-miR-96-5p, hsa-miR-98-5p, hsa-miR-99a-5p
